Organism: Caenorhabditis elegans
Source: WormEnrichr library RNAi Phenotypes WormBase 2018
Set type: genes associated with a phenotype

Genes (11):
alg-1, bli-5, cut-6, dcr-1, egl-18, mag-1, ncbp-1, ncbp-2, nhr-25, ubc-12, xpo-1

Gene set: alae morphology variant WBPhenotype:0001412
